Organism: Gallus gallus
Source: Gene Ontology annotations
Aspect: biological process
Evidence codes: IBA biological aspect of ancestor; IDA direct assay; IEA electronic annotation

Genes annotated directly (2):
- ATP8B1 (ATPase phospholipid transporting 8B1): involved in, IEA
- PODXL (podocalyxin like): involved in, IDA PMID:17311105; IBA

Further genes annotated to more specific terms (6):
STK26 RAP2A RAPGEF6 RAP1GAP1 RAPGEF2 TNIK

GO term: regulation of microvillus assembly
A process that modulates the formation of a microvillus.
Identifier: GO:0032534
Parent terms: is a regulation of microvillus organization; is a regulation of plasma membrane bounded cell projection assembly
Regulates: regulates microvillus assembly
Child terms with annotated genes: negative regulation of microvillus assembly (1); positive regulation of microvillus assembly (5)
